Organism: Xenopus laevis
Source: Alliance of Genome Resources disease annotations
Evidence codes: IEA electronic annotation

Associated genes (3):
- cenpc.L (centromere protein C L homeolog): implicated via orthology, IEA based on CENPC (Hsa)
- fbn1.L (fibrillin 1 L homeolog): implicated via orthology, IEA based on FBN1 (Hsa)
- fbn1.S (fibrillin 1 S homeolog): implicated via orthology, IEA based on FBN1 (Hsa)

Disease: CREST syndrome
A syndrome characterized by calcinosis, Raynaud's phenomeno, esophageal dysmotility, sclerodactyly and telangiectasia.
Identifier: DOID:0060218
Synonyms: Calcinosis, Raynaud's phenomenon, Esophageal dismobility, Sclerodactyly, Telangiectasia Syndrome; Calcinosis Raynaud Phenomenon Sclerodactyly Telangiectasia; CREST syndromes; CRST Syndrome; CRST syndromes
Parent terms: is a Raynaud disease; is a telangiectasis; is a limited scleroderma; is a calcinosis; is a syndrome; is a dyskinesia of esophagus
